mesenchyme development
Homo sapiens, miEAA, miRPathDB GO Biological process mature

microRNAs (74):
hsa-miR-101-3p, hsa-miR-1185-2-3p, hsa-miR-124-3p, hsa-miR-125a-5p, hsa-miR-128-3p, hsa-miR-130a-3p, hsa-miR-135b-5p, hsa-miR-138-5p, hsa-miR-141-3p, hsa-miR-144-3p, hsa-miR-145-5p, hsa-miR-146a-5p, hsa-miR-148a-3p, hsa-miR-153-3p, hsa-miR-181a-5p, hsa-miR-182-5p, hsa-miR-185-5p, hsa-miR-187-3p, hsa-miR-18a-5p, hsa-miR-196b-5p, hsa-miR-199a-5p, hsa-miR-200a-3p, hsa-miR-200a-5p, hsa-miR-200b-3p, hsa-miR-200c-3p,
hsa-miR-202-3p, hsa-miR-203a-3p, hsa-miR-204-5p, hsa-miR-205-5p, hsa-miR-206, hsa-miR-21-5p, hsa-miR-214-3p, hsa-miR-218-5p, hsa-miR-219a-5p, hsa-miR-22-3p, hsa-miR-223-3p, hsa-miR-224-5p, hsa-miR-26a-5p, hsa-miR-29a-3p, hsa-miR-29b-1-5p, hsa-miR-29b-3p, hsa-miR-29c-3p, hsa-miR-33a-5p, hsa-miR-33b-5p, hsa-miR-34a-3p, hsa-miR-34a-5p, hsa-miR-34b-5p, hsa-miR-34c-3p, hsa-miR-34c-5p, hsa-miR-376a-5p,
hsa-miR-410-3p, hsa-miR-429, hsa-miR-4445-5p, hsa-miR-449a, hsa-miR-451a, hsa-miR-452-5p, hsa-miR-4667-5p, hsa-miR-4693-5p, hsa-miR-4700-5p, hsa-miR-4782-3p, hsa-miR-491-5p, hsa-miR-494-3p, hsa-miR-5003-5p, hsa-miR-543, hsa-miR-550a-3p, hsa-miR-561-3p, hsa-miR-590-5p, hsa-miR-6761-3p, hsa-miR-6766-3p, hsa-miR-744-5p, hsa-miR-8089, hsa-miR-9-3p, hsa-miR-9-5p, hsa-miR-98-3p
